Organism: Homo sapiens
Source: miEAA, miRTarBase mature

microRNAs (2):
hsa-miR-7-5p hsa-miR-93-3p

microRNA set: FAM89B
